Set: prothallium
Species: Homo sapiens
Database: Harmonizome dataset TISSUES Text-mining Tissue Protein Expression Evidence Scores
Description: A small, flat, delicate structure produced by a germinating spore and bearing sex organs. It is the gametophyte of ferns and some other plants. (BRENDA Tissue and Enzyme Source Ontology, BTO_0001798)
Set type: tissue
Association: protein-tissue associations from automated text-mining of biomedical literature
Measurement: association by text-mining

Genes (8):
NEO1, BAIAP2, PI3, CSN1S1, NOTCH1, CALM3, CALM2, CALM1
